Organism: Homo sapiens
Source: Enrichr library Rummagene transcription factors
Set type: gene sets mined from supplementary tables of open-access papers
Resource: https://rummagene.com/

Genes (263):
ALX1, MTF1, SOX30, ZNF282, SP1, YBX3, ZNF469, WIZ, CSRNP3, TERF2, CPHXL, TBXT, FOXD4, PBRM1, NFYC, TLX3, POU1F1, BARHL1, ZNF333, ZXDA, CEBPD, ZNF286B, NOBOX, ZNF90, MYB,
FOXD4L4, LMX1A, HOMEZ, HIC2, MKX, ZNF562, HNF1B, GRHL3, ZSCAN5DP, AIRE, ZNF880, EBF3, GATA2, OVOL3, MXD1, ZNF2, WT1, MECOM, ZNF506, HOXA13, FOXD4L6, ZNF445, ZSCAN5C, FOXQ1, ZNF419,
YY2, ZNF22, ZNF235, ZNF687, HMGB2, HOXD9, TCF4, TP63, HSF2, TBX2, VSX2, LHX6, ZNF648, ZNF787, ZXDB, PAX7, ZNF512, PROX2, ID2, E2F7, ZBTB18, MAFG, ZBED4, CDX4, ZBTB47,
SAMD11, EGR3, ZNF716, ZNF679, FOXD4L5, HIF3A, CCDC169-SOHLH2, HOXA9, ZKSCAN3, HOXA11, POU5F2, ZNF580, FOXD4L3, MECP2, TSHZ1, NKX1-1, TFCP2L1, VEZF1, BACH2, SOHLH2, CDX2, SMAD2, OLIG2, ZKSCAN4, ALX3,
ZNF722, RARA, ZNF267, ZMIZ2, PIAS2, BCL11B, SMAD3, TFDP2, TFAP4, RUNX2, ZNF726, RELA, USF1, ZFP2, NFXL1, DMRT2, FOXD4L1, SPACDR, ZNF561, THAP2, MEOX2, EMX1, BHLHE22, ZNF486, ZNF786,
ZNF708, RFX5, ZIC2, ZNF117, ATF5, CPHXL2, SNAI3, IKZF4, ZNF735, FOXR2, FOSL1, ZNF518A, PTF1A, SMAD7, MEF2B, ZNF692, ASCL2, GATA3, ISL2, ZNF777, FOXE3, POU3F3, ZNF317, BHLHE23, ZNF595,
HES5, ZNF449, FOXJ1, TBX6, PAX6, ZNF490, SOX10, HOXD8, TFAM, GLMP, ZNF493, SOX14, ZNF728, GRHL1, TCF15, PAX8, NKX6-1, ATOH1, ZNF286A, ZNF732, ZNF280B, GSX2, PRDM13, PRDM15, ATOH8,
ATF2, HOXA6, CREB3L3, LCORL, FOXE1, ZIC5, NFAT5, SIM1, XBP1, ETV5, SPIB, TBX22, ZNF438, HOXB1, DMRTB1, ARID3A, ZNF689, TFDP1, ZNF512B, ZNF773, GMEB1, SIX5, IRF4, ID4, ZNF143,
MYT1, HOXB7, ZSCAN5A, EOMES, ZGLP1, ZNF670, LYL1, ZNF654, TFDP3, ZNF266, CREB3L1, ZBTB25, DMRTA1, ZNF136, SP2, NEUROD6, NKX6-2, ADNP, NR2F1, MEOX1, ZNF600, OVOL1, IRF3, HEY1, ZNF592,
CARHSP1, ZBTB10, FEZF1, TBR1, ZBTB49, SRF, MAFB, ZNF260, EBF4, ST18, THAP4, PAX5, HMBOX1, IRF7, ZNF710, ZNF513, FOXN4, ZNF45, YBX2, PROP1, PRRX2, ZNF718, TBX1, IRX4, NFE2,
BORCS8-MEF2B, GZF1, ZSCAN20, NR3C1, ZIC4, PLAG1, ZNF878, ZSCAN5B, RBPJL, PIAS4, ZSCAN10, ZNF579, KLF11

Gene set: PMC8948606-7488708.f2.docx-6-ZBTB8B ZBTB8B
Study: PMC8948606
